# endoplasmic reticulum tubular network membrane

Organism: Homo sapiens
Source: miEAA, miRPathDB GO Cellular component mature

microRNAs (3):
- hsa-miR-7111-5p
- hsa-miR-6870-5p
- hsa-miR-4723-5p
